microRNA: rno-miR-466c-3p
Species: Rattus norvegicus
Database: miRDB v6.0
Method: targets predicted by MirTarget, scored from 50 to 100; a score above 80 is most likely real

Predicted targets, score 80 to 90 (91):
- Arhgap1 (Rho GTPase activating protein 1)
- Cav1 (caveolin 1)
- Ipo7 (importin 7)
- Pex14 (peroxisomal biogenesis factor 14)
- Wrnip1 (WRN helicase interacting protein 1)
- Txlnb (taxilin beta)
- Hoxd1 (homeo box D1)
- Cert1 (ceramide transporter 1)
- Osbpl8 (oxysterol binding protein-like 8)
- Snx6 (sorting nexin 6)
- Phrf1 (PHD and ring finger domains 1)
- Septin2 (septin 2)
- Rassf5 (Ras association domain family member 5)
- Atl2 (atlastin GTPase 2)
- Mbd2 (methyl-CpG binding domain protein 2)
- Vps13a (vacuolar protein sorting 13 homolog A)
- Smad4 (SMAD family member 4)
- Mex3c (mex-3 RNA binding family member C)
- Hopx (HOP homeobox)
- Fchsd2 (FCH and double SH3 domains 2)
- Syde2 (synapse defective Rho GTPase homolog 2)
- Rundc3b (RUN domain containing 3B)
- Pcdhb21 (protocadherin beta 21)
- Ulk2 (unc-51 like autophagy activating kinase 2)
- Pum2 (pumilio RNA-binding family member 2)
- F2rl3 (F2R like thrombin or trypsin receptor 3)
- Eif2s3 (eukaryotic translation initiation factor 2 subunit gamma)
- Spag1 (sperm associated antigen 1)
- Nalcn (sodium leak channel, non-selective)
- Nfkbia (NFKB inhibitor alpha)
- Galnt11 (polypeptide N-acetylgalactosaminyltransferase 11)
- Rad21 (RAD21 cohesin complex component)
- Zdhhc15 (zDHHC palmitoyltransferase 15)
- Cenpi (centromere protein I)
- Rcn2 (reticulocalbin 2)
- Peli1 (pellino E3 ubiquitin protein ligase 1)
- Gabpb1 (GA binding protein transcription factor subunit beta 1)
- Snrpf (small nuclear ribonucleoprotein polypeptide F)
- F8 (coagulation factor VIII)
- Ap1s2 (adaptor related protein complex 1 subunit sigma 2)
- Stag2 (STAG2 cohesin complex component)
- Cpt1a (carnitine palmitoyltransferase 1A)
- Crispld1 (cysteine-rich secretory protein LCCL domain containing 1)
- Cxadr (CXADR cell adhesion molecule)
- Zdhhc21 (zDHHC palmitoyltransferase 21)
- Matr3 (matrin 3)
- Cdkn1c (cyclin-dependent kinase inhibitor 1C)
- Pik3ca (phosphatidylinositol-4,5-bisphosphate 3-kinase, catalytic subunit alpha)
- Zkscan8 (zinc finger with KRAB and SCAN domains 8)
- Ppat (phosphoribosyl pyrophosphate amidotransferase)
- Vcan (versican)
- Rita1 (RBPJ interacting and tubulin associated 1)
- P2ry14 (purinergic receptor P2Y14)
- Rbm45 (RNA binding motif protein 45)
- Trhde (thyrotropin-releasing hormone degrading enzyme)
- Naa20 (N(alpha)-acetyltransferase 20, NatB catalytic subunit)
- Mef2a (myocyte enhancer factor 2a)
- Tead3 (TEA domain transcription factor 3)
- Rbm39 (RNA binding motif protein 39)
- Dcaf7 (DDB1 and CUL4 associated factor 7)
- Grap2 (GRB2-related adaptor protein 2)
- Sort1 (sortilin 1)
- Psmc6 (proteasome 26S subunit, ATPase 6)
- Ankhd1 (ankyrin repeat and KH domain containing 1)
- Scamp2 (secretory carrier membrane protein 2)
- Cpsf6 (cleavage and polyadenylation specific factor 6)
- Rps6ka3 (ribosomal protein S6 kinase A3)
- Tbc1d22b (TBC1 domain family, member 22B)
- Morc3 (MORC family CW-type zinc finger 3)
- Pik3c3 (phosphatidylinositol 3-kinase, catalytic subunit type 3)
- Cacna1b (calcium voltage-gated channel subunit alpha1 B)
- Akap9 (A-kinase anchoring protein 9)
- Rap1gap2 (RAP1 GTPase activating protein 2)
- Arap2 (ArfGAP with RhoGAP domain, ankyrin repeat and PH domain 2)
- Alg6 (ALG6, alpha-1,3-glucosyltransferase)
- Cks2 (CDC28 protein kinase regulatory subunit 2)
- Cep83 (centrosomal protein 83)
- Prpf4b (pre-mRNA processing factor 4B)
- Thrsp (thyroid hormone responsive)
- Carmil1 (capping protein regulator and myosin 1 linker 1)
- Ankrd13c (ankyrin repeat domain 13C)
- Lrrc42 (leucine rich repeat containing 42)
- Kif13a (kinesin family member 13A)
- Marchf6 (membrane associated ring-CH-type finger 6)
- Dhx36 (DEAH-box helicase 36)
- Etaa1 (ETAA1 activator of ATR kinase)
- Anks1b (ankyrin repeat and sterile alpha motif domain containing 1B)
- Ndn (necdin, MAGE family member)
- Itpr1 (inositol 1,4,5-trisphosphate receptor, type 1)
- Plppr4 (phospholipid phosphatase related 4)
- Rnf19a (ring finger protein 19A, RBR E3 ubiquitin protein ligase)

Predicted targets, score 90 to 100 (61):
Agtr1b B3galt2 Bmp5 Bmper Btg1 Calca Casp8ap2 Ccdc169 Clcn2 Cops2 Crebrf Cttnbp2 Ddx50 Dock9 E2f6 Elavl2 Emc7 Fastkd3 Fbxo33 Fgfr2 Gabpb1l Gabra1 Gabra2 Gdi2 Gnpnat1
Grsf1 Ifrd1 Jak1 Kcnma1 Klhl20 Mapk1ip1l Mbnl3 Mthfd1 Oma1 Palm2akap2 Pcmtd2 Pi15 Pigm Pik3c2a Plcb1 Plpp3 Pmp22 Prim2 Rc3h2 RGD1311745 Rnf138 Rnf38 Scn2a Sema7a Slc10a2
Slc12a6 Slc6a19 Slc8a1 Tfrc Tubgcp5 Vamp1 Vps13d Vps35 Wsb1 Zfp608 Zfp655

Transcript models since retired from RefSeq, score 80 or more (1):
- NM_001107268
